response to testosterone
Rattus norvegicus, Gene Ontology annotations

Any process that results in a change in state or activity of a cell or an organism (in terms of movement, secretion, enzyme production, gene expression, etc.) as a result of a testosterone stimulus.

Identifier: GO:0033574
Synonyms: response to testosterone stimulus
Parent terms: is a response to lipid; is a response to ketone
Child terms with annotated genes: cellular response to testosterone stimulus (17)
Aspect: biological process
Evidence codes: IDA direct assay; IEA electronic annotation; IEP expression pattern; IMP mutant phenotype; ISO sequence orthology

Genes annotated directly (85):
- Tpmt (thiopurine S-methyltransferase): involved in, IEP PMID:1897245
- Esr2 (estrogen receptor 2): involved in, IMP PMID:16904920; IEP PMID:23500659
- Scnn1g (sodium channel epithelial 1 subunit gamma): involved in, IEP PMID:27413634
- Rps6kb1 (ribosomal protein S6 kinase B1): involved in, IEP PMID:15698549
- Adrb2 (adrenoceptor beta 2): involved in, IEP PMID:2845194
- Cflar (CASP8 and FADD-like apoptosis regulator): involved in, IDA PMID:12811833
- Scnn1b (sodium channel epithelial 1 subunit beta): involved in, IEP PMID:27413634
- Hsf1 (heat shock transcription factor 1): involved in, IDA PMID:18997291
- Aard (alanine and arginine rich domain containing protein): acts upstream of or within, ISO
- Nkx3-1 (NK3 homeobox 1): involved in, ISO
- Hoxa10 (homeobox A10): involved in, IEP PMID:17138648
- Ccnd2 (cyclin D2): involved in, IEP PMID:15659706
- Insr (insulin receptor): involved in, IEP PMID:17673259
- Adh1c (alcohol dehydrogenase 1C (class I), gamma polypeptide): acts upstream of or within, ISO
- Bglap (bone gamma-carboxyglutamate protein): involved in, IEP PMID:19501680
- Cdk4 (cyclin-dependent kinase 4): involved in, IDA PMID:17962342
- Edn1 (endothelin 1): involved in, IEP PMID:20660069
- Gba1 (glucosylceramidase beta 1): involved in, IDA PMID:9101438
- Psph (phosphoserine phosphatase): involved in, IEP PMID:172314
- Mapk1 (mitogen activated protein kinase 1): involved in, IEP PMID:22265242
- Cyp2c23 (cytochrome P450, family 2, subfamily c, polypeptide 23): involved in, IEP PMID:18276983
- Hoxa9 (homeobox A9): involved in, IEP PMID:17138648
- Cbl (Cbl proto-oncogene): involved in, IEP PMID:16301331
- Pik3r1 (phosphoinositide-3-kinase regulatory subunit 1): involved in, IEP PMID:20032058
- Mtap (methylthioadenosine phosphorylase): involved in, IEP PMID:6774734
- Havcr1 (hepatitis A virus cellular receptor 1): involved in, IEP PMID:23552495
- Bmp4 (bone morphogenetic protein 4): involved in, IEP PMID:20660069
- Foxp2 (forkhead box P2): involved in, IEP PMID:25247470; IEA
- Akr1b7 (aldo-keto reductase family 1, member B7): involved in, IEP PMID:12193556
- Foxp1 (forkhead box P1): involved in, IEP PMID:25247470; IEA
- Cyp4a8 (cytochrome P450, family 4, subfamily a, polypeptide 8): involved in, IEP PMID:18276983
- Nqo1 (NAD(P)H quinone dehydrogenase 1): involved in, IEP PMID:31819135
- Flg (filaggrin): involved in, IEP PMID:9740236
- Casp6 (caspase 6): involved in, IEP PMID:12724284
- Cbr1l2 (carbonyl reductase 1 like 2): involved in, IEP PMID:16457595
- Xrn1 (5'-3' exoribonuclease 1): involved in, IEP PMID:25797256
- Hoxd13 (homeo box D13): involved in, IEP PMID:17138648
- Pde5a (phosphodiesterase 5A): involved in, IEP PMID:17138653
- Aldh2 (aldehyde dehydrogenase 2 family member): involved in, IEP PMID:8749803
- Andpro (androgen regulated protein): involved in, IEP PMID:19578134
- Scnn1a (sodium channel epithelial 1 subunit alpha): involved in, IEP PMID:27413634
- Ca9 (carbonic anhydrase 9): involved in, IEP PMID:18180313
- Kcnj11 (potassium inwardly-rectifying channel, subfamily J, member 11): involved in, IEP PMID:18950632
- Pln (phospholamban): involved in, IDA PMID:23203968
- Hoxb13 (homeo box B13): involved in, IEP PMID:17138648; IEP PMID:17218409
- Cyp19a1 (cytochrome P450, family 19, subfamily a, polypeptide 1): involved in, IEP PMID:16569475
- Thbs1 (thrombospondin 1): involved in, IEP PMID:15665307
- Srd5a1 (steroid 5 alpha-reductase 1): involved in, IEP PMID:16595696
- Csnk2b (casein kinase 2 beta): involved in, IEP PMID:8173590
- Hmgcs2 (3-hydroxy-3-methylglutaryl-CoA synthase 2): involved in, IEP PMID:10357839
- Calr (calreticulin): involved in, IEP PMID:9751517
- Dnmt1 (DNA methyltransferase 1): involved in, IEP PMID:20056826
- Avp (arginine vasopressin): involved in, IEP PMID:18685071
- Cacna1b (calcium voltage-gated channel subunit alpha1 B): involved in, IMP PMID:15987667
- Cad (carbamoyl-phosphate synthetase 2, aspartate transcarbamylase, and dihydroorotase): involved in, IEP PMID:6030068
- Mfn2 (mitofusin 2): involved in, IEP PMID:25770118
- Fdps (farnesyl diphosphate synthase): involved in, IEP PMID:12890564
- Uts2 (urotensin 2): involved in, IEP PMID:12421619
- Srm (spermidine synthase): involved in, IEP PMID:11870804
- Gpi (glucose-6-phosphate isomerase): involved in, IEP PMID:4002659
- Ak1 (adenylate kinase 1): involved in, IEP PMID:10383487
- Tbxa2r (thromboxane A2 receptor): involved in, IEP PMID:8092292
- Cbr1l1 (carbonyl reductase 1 like 1): involved in, IEP PMID:16457595
- Cbr1 (carbonyl reductase 1): involved in, IEP PMID:16457595
- Nme1 (NME/NM23 nucleoside diphosphate kinase 1): involved in, IEP PMID:19639176
- Ar (androgen receptor): involved in, IEP PMID:10913783; IEA
- Hoxa11 (homeobox A11): involved in, IEP PMID:17138648
- Foxp4 (forkhead box P4): involved in, IEA
- Srd5a2 (steroid 5 alpha-reductase 2): involved in, IEP PMID:16595696
- Defb1 (defensin beta 1): involved in, IEP PMID:12533413
- Epo (erythropoietin): involved in, IEP PMID:15778925
- Dusp1 (dual specificity phosphatase 1): involved in, IEP PMID:8804359
- Slco1a1 (solute carrier organic anion transporter family, member 1a1): involved in, IEP PMID:12006354
- Mstn (myostatin): involved in, IEP PMID:18841527
- Crp (C-reactive protein): involved in, IEP PMID:1978818
- Gpt2 (glutamic--pyruvic transaminase 2): involved in, IEP PMID:22167351
- Hoxa13 (homeo box A13): involved in, IEP PMID:17138648
- Wnt5a (Wnt family member 5A): involved in, IEP PMID:17218409
- Bad (BCL2-associated agonist of cell death): involved in, IEP PMID:16011741
- Tspo (translocator protein): involved in, IEP PMID:8201845
- S100vp (S100 calcium-binding protein, ventral prostate): involved in, IEP PMID:16444689
- Pias2 (protein inhibitor of activated STAT, 2): involved in, IEP PMID:12799075
- Nasp (nuclear autoantigenic sperm protein): involved in, IEP PMID:22860010
- Gnrh1 (gonadotropin releasing hormone 1): involved in, IEP PMID:9771467
- Csnk2a1 (casein kinase 2 alpha 1): involved in, IEP PMID:8173590

Further genes annotated to more specific terms (12):
Ugt2b1, Elk1, Npm1, Rnf4, Aacs, Spp1, Myc, Ncf1, Igf1r, Akr1c3, Ugt2b15, Bard1
